increased platelet aggregation
Mus musculus, Mouse Genome Informatics, Mammalian Phenotype annotations of single-gene genotypes

increase in the ability of one platelet to one or more other platelets via adhesion molecules

Identifier: MP:0009586
Synonyms: increased blood platelet aggregation; increased thrombocyte aggregation
Parent terms: is a abnormal platelet aggregation

Genes whose perturbation gives this phenotype (11):
- Prkcq (protein kinase C, theta): Prkcq<tm1Litt>/Prkcq<tm1Litt> PMID:18815612
- Ptgs2 (prostaglandin-endoperoxide synthase 2): Ptgs2<tm3Fun>/Ptgs2<tm3Fun> PMID:19357295
- Pdlim1 (PDZ and LIM domain 1 (elfin)): Pdlim1<Gt(XC262)Byg>/Pdlim1<Gt(XC262)Byg> PMID:22955732; Pdlim1<Gt(IST12013D3)Tigm>/Pdlim1<Gt(IST12013D3)Tigm> PMID:22955732
- Vasp (vasodilator-stimulated phosphoprotein): Vasp<tm1Ref>/Vasp<tm1Ref> PMID:9878048
- Septin5 (septin 5): Septin5<tm1Wtr>/Septin5<tm1Wtr> PMID:11880646
- Adora2a (adenosine A2a receptor): Adora2a<tm1Map>/Adora2a<tm1Map> PMID:9262401
- Gpx3 (glutathione peroxidase 3): Gpx3<tm1Jlos>/Gpx3<tm1Jlos> PMID:21518981; Gpx3<tm1Jlos>/Gpx3<+> PMID:21518981
- Rgs18 (regulator of G-protein signaling 18): Rgs18<tm1.1Ics>/Rgs18<tm1.1Ics> PMID:25405900; Rgs18<m1H>/Rgs18<m1H> PMID:25969426
- Alox12 (arachidonate 12-lipoxygenase): Alox12<tm1Fun>/Alox12<tm1Fun> PMID:9501222
- Gdf15 (growth differentiation factor 15): Gdf15<tm1Sjl>/Gdf15<tm1Sjl> PMID:23231375
- Svil (supervillin): Svil<Gt(RRF043)Byg>/Svil<Gt(RRF043)Byg> PMID:22550155
